familial erythrocytosis 4
Xenopus laevis, Alliance of Genome Resources disease annotations

A primary polycythemia that has material basis in autosomal dominant inheritance of gain-of-function mutations in the EPAS1 gene on chromosome 2p21.

Identifier: DOID:0080339
Synonyms: ECYT4; EPAS1-RELATED CONDITION
Parent terms: is a primary polycythemia
Evidence codes: IEA electronic annotation

Associated genes (2):
- epas1.S (endothelial PAS domain protein 1 S homeolog): implicated via orthology, IEA based on EPAS1 (Hsa)
- epas1.L (endothelial PAS domain protein 1 L homeolog): implicated via orthology, IEA based on EPAS1 (Hsa)
